# protein-containing complex binding

Organism: Danio rerio
Source: Gene Ontology annotations
Aspect: molecular function
Further genes annotated only to more specific terms: 310
Evidence codes: IBA biological aspect of ancestor; IEA electronic annotation

Binding to a macromolecular complex.

Genes annotated directly (2):
- nuf2 (UF2 component of NDC80 kinetochore complex): enables, IBA
- ndufa9a (NADH:ubiquinone oxidoreductase subunit A9a): enables, IBA

Genes annotated directly: enables, IEA (4):
brk1, apc, kif3a, mtor

Identifier: GO:0044877
Synonyms: protein complex binding
Parent terms: is a binding
Child terms with annotated genes: complement component C1q complex binding (2); integrin binding (32); collagen binding (10); anaphase-promoting complex binding (2); MHC protein complex binding (11); spectrin binding (5); nucleosome binding (27); G-protein beta/gamma-subunit complex binding (13); AP-2 adaptor complex binding (3); AP-1 adaptor complex binding (1); AP-3 adaptor complex binding (1); ribonucleoprotein complex binding (52); activin binding (5); actin filament binding (110); TAP complex binding (1); oligosaccharyltransferase complex binding (1); BBSome binding (1); TSC1-TSC2 complex binding (1); proteasome binding (6); dynein complex binding (10); protein-lipid complex binding (6); Arp2/3 complex binding (6); P-TEFb complex binding (1); intraciliary transport particle B binding (2); gamma-tubulin complex binding (1); SCF ubiquitin ligase complex binding (3)
